# cytoplasmic microtubule (GO:0005881)

Organism: Gallus gallus
Source: miEAA, GO Annotations indirect mature

microRNAs (2):
- gga-miR-199-5p
- gga-miR-23b-5p
